Organism: Mus musculus
Source: TFLink, small- and large-scale evidence

Targets (1):
Rac1

Transcription factor: Fmr1 (fragile X messenger ribonucleoprotein 1)
